Curated Gene Ontology annotations of one organism
Evidence codes: ISS sequence or structural similarity

RNA-templated viral transcription (biological process, GO:0039696)
- L (RNA-directed RNA polymerase L): involved in, ISS
- N (Nucleoprotein): involved in, ISS

negative stranded viral RNA replication (biological process, GO:0039689)
- L: involved in, ISS
- N: involved in, ISS

Organism: Mammarenavirus chapareense
